# MEIS3 (Meis homeobox 3)

Organism: Homo sapiens
Source: ChEA3 tissue library, muscle
Content: genes co-expressed with the factor in samples of this tissue

Co-expressed genes (300):
PTK7, NRSN2, ADGRA2, CNN2, SRC, CACNB3, DAP, MTCH1, MARVELD1, APP, SERPINH1, PLD3, P3H3, CD276, SCARF2, GPSM1, CDC42EP5, KIRREL1, MPZL1, RUSF1, SHISA5, LDOC1, RAB34, TMEM98, PGAP6,
POFUT2, CDH24, NME4, HSD17B14, NFATC4, CHST14, GNA12, CORO1B, FGD1, MAN2B1, ITM2C, SLC25A1, TTYH3, SLC35D2, FKBP10, CLIP3, FNDC11, KDELR1, CCDC102A, XXYLT1, EFEMP2, BASP1, EXT1, CHPF, SLC75A1,
GPC6, EVA1B, SLC1A5, CLSTN1, SLC38A10, VAT1, CNPY3, GPR108, TRIOBP, EMILIN1, SLC6A9, APLP2, SHKBP1, NID2, TM9SF4, GRN, GLB1, UNC119, NADK, TRIP6, LRRC75B, FADS2, C9orf50, MFAP2, STX5,
FZD2, ARF3, CREB3L1, PYCR1, RHBDL1, ERP29, SEPTIN8, TMEM200B, CDIPT, PGLS, ROR2, RABAC1, MEIS3P1, TRAF7, SDF4, IDUA, SGSH, IFT140, RHBDD2, MAPK7, PCED1A, P3H4, GNAI2, F2R, CD99,
PTMS, EPS8L2, SSH3, NSMF, WASF1, MGAT4B, ABHD12, NAGLU, SCAMP4, TMEM198, KCND1, CPT1C, P3H1, PCGF2, HPS1, SEZ6L2, GRIN3B, ARSA, COL6A2, PERP, KLHL17, LMF2, AMPD2, OPRL1, TSPAN4,
SV2A, COPE, MAGED4B, PIERCE1, CTXN1, NLGN2, HM13, FKBP8, CPLANE2, SERP1, BAX, PIK3R2, VSIG10L, PRCP, PACS1, SND1, CHPF2, DGKQ, TPST1, LPIN2, TRIM46, LLGL1, APC2, LPCAT1, DDOST,
TPD52L2, CDK20, ZDHHC9, WLS, FEZ1, PLXNB2, PRAF2, WFS1, CNTNAP1, RAB31, ZNF837, SEC61A1, CYBA, YIPF2, SLC37A3, TP53I11, SLC2A10, SLC35B2, SLC39A7, LL0XNC01-240C2.1, ECE1, MOSPD3, CRABP2, NT5DC2, ATP6AP2,
CD81, SYDE1, OTUD5, RBM15B, SYNGAP1, C17orf100, CMTM3, PIANP, TM6SF2, AP2M1, PCDHGB4, NECTIN2, PLXNB1, TMEM240, BBLN, SPATA2L, RAB5C, GLMP, FBXO17, MBTPS1, ASIC1, PXDN, TUSC3, RNPEP, SLC25A6,
CDH11, ADAMTS10, FSTL1, SEPTIN2, TGFB1I1, KDELR2, NAT14, MTHFD1L, FAAP20, SLC35A2, GPR137, SLC39A13, UNC119B, SLC22A17, RRAS, GRINA, EEIG1, C1orf159, ATP8B2, C20orf96, MEIS3P2, ETNK2, EPHB2, TUBG2, CHID1,
MROH6, PCNX3, PGRMC1, BMP1, PTPN9, TMED9, IMPDH1, PLXNA3, CAPN5, TLCD3A, PCOLCE, LSAMP, SH3BP4, MTX1, ARFGAP1, NIPSNAP1, AP2A1, LRRC41, NMRAL1, PRXL2B, B3GNT9, PRRX2, SPATC1L, METRNL, WIZ,
TMEM190, BMP4, ZNF580, VPS26B, DKKL1, PRDX4, TAX1BP3, CKAP4, HDAC7, KCTD17, FGFR1, DZIP1, NUMBL, ZYX, MYO9B, P4HB, LEMD2, NYNRIN, TMEFF1, GNB2, PLOD3, SH3PXD2B, MAN1B1, GPR161, CLTA,
DNAL4, TM9SF1, FOXF1, FCHSD1, PFKL, CERCAM, CLIP2, SLC39A1, TMEM51, AGRN, LRP10, KIF3C, CCDC74B, TFE3, TWSG1, PIP5K1C, DLG4, PLD2, COL6A1, MAN2B2, CYBC1, PDIA3, MXRA8, TNFRSF10B, CDR2L
